Organism: Homo sapiens
Source: DisGeNET, all sources
Class: Congenital Abnormality

Score 0.1 to 0.3 (8):
RBPJ, NOTCH1, GDF5, DLL4, ARHGAP31, DOCK6, LMBR1, EOGT

Disease: Absent toe
UMLS: C3553754
